MNK1 (MAPK interacting serine/threonine kinase 1)
Homo sapiens, KEA3, The Kinase Library library

Content: substrates predicted from peptide-array kinase motifs

Predicted substrates (873):
ABCB1, ABHD15, ABL1, ABLIM1, ADD1, ADD2, ADD3, ADGRG2, ADGRG7, ADRB1, AEBP2, AFAP1L2, AGAP2, AGAP3, AKAP11, AKAP12, AKAP13, AKAP17A, AKAP5, AKAP9, ALDOC, ALKBH5, ALPK3, AMPH, ANAPC1,
ANKRD33B, ANKRD34A, ANTXR1, APBB2, APC, API5, APOBEC3B, APTX, AQP2, AR, ARAF, ARAP2, ARHGAP10, ARHGAP21, ARHGAP23, ARHGAP26, ARHGAP35, ARHGAP39, ARHGAP4, ARHGAP6, ARHGAP9, ARHGEF11, ARHGEF12, ARHGEF17, ARHGEF18,
ARHGEF26, ARHGEF5, ARHGEF7, ARID1B, ARID4A, ARRB1, ASH1L, ASPM, ASXL2, ATAD2, ATF1, ATF7IP, ATL3, ATOSB, ATP1A1, ATR, ATRX, AURKB, AURKC, AVL9, BAG6, BAHD1, BAZ1A, BAZ2A, BBX,
BCCIP, BCLAF1, BCR, BEST1, BICDL2, BIN1, BIRC6, BLTP1, BLTP2, BMP2K, BMPER, BNC1, BPTF, BRCA1, BRD1, BRD2, BTBD7, BTK, CAAP1, CACNA1C, CACNG2, CAMK2A, CAMK2D, CAMK2G, CAMSAP1,
CAMSAP2, CAMSAP3, CAPN1, CAPN2, CASKIN1, CASKIN2, CASP6, CASP9, CASR, CBFA2T3, CBX3, CBX5, CCDC120, CCDC80, CCDC86, CCDC88B, CCNY, CCNYL1, CCT6A, CD74, CDC25A, CDC25B, CDC27, CDC42BPA, CDC42BPB,
CDCA2, CDCA5, CDCA7, CDCA8, CDK12, CDK13, CDK17, CDK9, CDKN1A, CDKN1B, CENPA, CEP128, CEP170, CEP170B, CEP41, CFTR, CHD1, CHD4, CHERP, CHKB, CHN2, CHRM1, CHRNA4, CIC, CKAP2,
CLK2, CLK3, CLK4, CLOCK, CMYA5, CNOT12, COIL, COL17A1, CPAP, CRACD, CRACR2B, CREB1, CREBZF, CRYBG1, CTDSPL2, CTNND2, CTPS1, CTR9, CUX1, CYTH2, DAPK3, DCBLD1, DCLRE1A, DCLRE1C, DCUN1D5,
DDA1, DDX20, DDX39A, DDX3X, DDX54, DEF6, DENND1B, DENND2A, DENND2B, DENND2C, DENND4A, DENND4C, DEPDC5, DGAT1, DGKZ, DLC1, DLG5, DLGAP1, DMXL1, DNPEP, DNTTIP1, DOCK1, DOCK5, DOCK6, DOCK7,
DOCK8, DOT1L, DR1, DRD4, DSN1, DSP, DUOX1, DUSP16, DUSP7, DUSP9, ECT2, EGFR, EHBP1L1, EI24, EIF4ENIF1, EIF4G1, ELFN2, EMSY, EP400, EPB41, EPB41L2, EPB41L4B, EPS15, EPS8, EPS8L1,
EPS8L3, ERN1, ERRFI1, ESR1, ESR2, ETHE1, EVI5, EXOC1, EZH2, F11R, F2RL1, FAM47A, FBH1, FBXO22, FBXO41, FBXW11, FGF1, FHDC1, FHIP1B, FHOD1, FHOD3, FIGNL1, FKBP15, FNIP1, FOSL2,
FOXP3, FRMD4B, FTSJ3, FXR2, FXYD1, GABRB1, GABRB3, GANAB, GAS2L1, GAS7, GATA1, GATA3, GATA4, GEMIN5, GIT2, GJD2, GMIP, GNA15, GNAI1, GNAI2, GNAI3, GNAT1, GNAT2, GNAT3, GP1BA,
GPATCH2, GPATCH8, GPR15, GPR161, GRHL1, GRIK1, GRIN1, GRK7, GRM7, GRN, GRWD1, GTF2I, GTF3C1, GTF3C2, GTSE1, GUCA1B, GYS1, H1-4, H2AX, H2BC3, HBP1, HDAC6, HDAC8, HEATR3, HELLS,
HEPH, HERC1, HEXD, HEXIM1, HID1, HJURP, HLCS, HMGN1, HMGN5, HMGXB4, HNRNPL, HRH1, HSD17B11, HSP90AB1, HUWE1, IER2, IFI16, IL1A, IL2RA, ILDR1, ILF3, IMMT, INCENP, INF2, INVS,
IRAG1, IRF2BP2, IRF2BPL, IRS1, IRS2, ITCH, ITGB1BP1, ITPRID2, JMJD6, JPH1, KANK1, KAT5, KAT6A, KATNA1, KCMF1, KCNC4, KCNH2, KCNJ16, KCNK12, KCNK2, KCNK3, KCNK9, KCNN2, KCNQ2, KDM1A,
KDM2B, KDM3A, KDM3B, KIAA1671, KIF11, KIF13B, KIF14, KIF20A, KIF20B, KIF23, KIF2A, KIF2C, KIF3A, KIF4A, KIF7, KIR3DL1, KIT, KLC2, KLHL25, KMT2A, KMT2B, KMT2D, KNL1, KRAS, KRI1,
LARP1, LARP4B, LARP7, LATS2, LDB1, LEMD2, LHX2, LIMCH1, LIMK1, LIMK2, LIN28B, LIPE, LMNA, LMO7, LRCH3, LRFN4, LRP2, LRRC47, LTBP1, LTF, LYL1, LYST, MACF1, MAGI3, MAK16,
MAP2, MAP3K11, MAP3K2, MAP4K1, MAP4K2, MAP4K3, MAP4K4, MAP7D1, MAP7D3, MAPKAP1, MAPRE2, MARCKS, MARCKSL1, MATR3, MBD4, MCM4, MDC1, MELK, MEPCE, METAP2, MEX3C, MGA, MICAL3, MIDEAS, MIIP,
MINK1, MISP, MISP3, MKI67, MLLT3, MLPH, MLXIPL, MOCOS, MORC3, MPRIP, MRE11, MSANTD4, MSX2, MTF2, MTMR10, MTMR14, MTUS1, MVD, MYBBP1A, MYBPC3, MYCT1, MYD88, MYL11, MYL9, MYLK,
MYO1E, MYO1F, MYO5A, MYO7B, MYO9B, NADK, NBEAL1, NCAPH, NCF1, NCOR1, NCOR2, NEB, NELFA, NELFE, NEO1, NEU3, NF1, NFATC1, NFATC4, NFKBIA, NFRKB, NFXL1, NGEF, NHERF1, NHS,
NIFK, NKD2, NOL8, NOLC1, NOP2, NOP56, NOX5, NPR1, NSD2, NSMCE4A, NUCKS1, NUFIP2, NUMA1, NUMB, NUP133, NUSAP1, ORAI1, OSBPL10, OSBPL11, OSBPL3, OSBPL5, OTUD4, OXR1, P2RY2, P3H3,
PA2G4, PAK3, PAK4, PAK5, PAK6, PALB2, PALLD, PALM2AKAP2, PANK2, PARD3, PBRM1, PCF11, PCLO, PCM1, PDE3A, PDE3B, PDLIM4, PDS5B, PEBP1, PELI1, PEX1, PFKP, PFN1, PHACTR2, PHACTR4,
PHF14, PHF2, PHF3, PHF8, PHLDB1, PIANP, PIGB, PIMREG, PIN1, PIP5K1C, PITPNB, PITPNM1, PKD2, PKP1, PLCB2, PLCB3, PLCL1, PLCL2, PLD1, PLEK, PLEKHA3, PLEKHA6, PLEKHG3, PLEKHM2, PLEKHN1,
PLIN1, PLK1, PLPP6, PLPP7, PLXNB1, PML, PNPO, POLA1, POLR1E, POLR3C, POU2F1, POU2F3, POU5F1, PPARGC1A, PPHLN1, PPIP5K2, PPM1H, PPP1R10, PPP1R12A, PPP1R12B, PPP1R12C, PPP1R13B, PPP1R13L, PPP1R3G, PPP1R8,
PPP2R5A, PPP2R5C, PPP2R5D, PPP2R5E, PRDM2, PREX1, PRICKLE1, PRICKLE2, PRICKLE3, PRKAG2, PRKD2, PRKDC, PRM2, PROM2, PRP4K, PRPF38B, PRR36, PRRC2A, PRRC2B, PRRC2C, PRRT3, PTK2B, PTPN12, PTPN14, PTPN22,
PTPRU, PUF60, PYGO2, RAB11FIP3, RAB13, RACGAP1, RAI1, RAI14, RALA, RALBP1, RAP1A, RAP1B, RAPGEF1, RAPGEF6, RARA, RARG, RASAL2, RASAL3, RASGRP3, RASGRP4, RASIP1, RASSF1, RASSF4, RASSF8, RBM12,
RBM15, RBM15B, RBM17, RBM34, RBM8A, RCOR1, RECQL4, REM2, RERE, REV3L, RGCC, RGL2, RGS10, RGS18, RGS3, RGS9, RHBDF1, RHBDF2, RHOA, RIMS1, RIMS2, RIPOR1, RIPOR2, RMI1, RND3,
RNF111, RNF123, RNF217, RNPS1, ROCK2, RPL28, RPL34, RPL5, RPP38, RPS6, RPS6KB2, RPTOR, RRAD, RREB1, RRP1B, RSBN1, RSRC1, RSRC2, RTN4, RUNDC3A, S1PR1, S1PR4, SACK1B, SACK1E, SACK1G,
SAMSN1, SASH1, SASH3, SBNO1, SBSPON, SCAF1, SCAF11, SCAF4, SCARF1, SCN7A, SCYL2, SECISBP2L, SELL, SENP2, SEPTIN2, SET, SETD1A, SETD2, SETD5, SF1, SF3B1, SGO1, SGO2, SGPP1, SH2D3C,
SH3PXD2A, SH3RF1, SH3RF3, SHCBP1, SHKBP1, SIK2, SIN3A, SIPA1, SIPA1L1, SKIL, SLA2, SLC14A2, SLC18B1, SLC4A4, SLC66A2, SLC8B1, SLC9A1, SLF2, SMARCB1, SMARCC1, SMARCC2, SMCHD1, SNAI2, SNRPA, SNUPN,
SON, SORBS2, SOX9, SPAG9, SPECC1, SPEG, SPIN1, SPIRE1, SPN, SRBD1, SRC, SRI, SRRM1, SRRM2, SRSF1, SRSF10, SRSF2, SRSF4, SRSF6, SRSF8, SSTR5, STAR, STIM1, STIM2, STK11,
STK39, STRADA, STRN4, STXBP5, SUN1, SUPT16H, SUPT6H, SVIL, SYMPK, SYNE1, SYNE2, SYNE4, SYNM, SYNPO, SYNPO2, SYT6, SYTL1, TACC1, TACC2, TACC3, TACSTD2, TAL1, TANC2, TASOR, TBC1D1,
TBC1D10B, TBX21, TBXA2R, TCEA3, TCEAL1, TCF20, TESK2, TFAP2A, THOC5, THRAP3, TIAM1, TJP1, TKFC, TLN1, TNFRSF1A, TNIK, TNNI3, TNRC6B, TNS1, TOP2A, TOPBP1, TOR4A, TP53BP1, TP53BP2, TP53RK,
TP73, TPR, TPX2, TRA2A, TRA2B, TRIM17, TRIM2, TRIM22, TRIM3, TRIM56, TROAP, TRPC1, TRPC6, TRPM7, TRPS1, TRPV1, TTBK2, TTF1, TTK, TTN, TUSC2, TWIST1, UACA, UBAP2L, UBE2O,
UBR5, UBXN7, UCKL1, UNC45A, USP1, USP13, USP35, USP40, USP42, UTP20, UVRAG, VANGL1, VASP, VDR, VIPR1, VPS13D, VPS50, VTN, WASHC2A, WASHC2C, WDFY3, WDR13, WDR26, WDR43, WDR44,
WDR62, WDR81, WIPF1, WIPF2, WNK1, WNK2, WNK4, XAF1, XIRP2, ZBTB44, ZC3H13, ZC3HAV1, ZCCHC17, ZFC3H1, ZFP36L1, ZFP91, ZFYVE26, ZHX3, ZMYM4, ZNF212, ZNF609, ZNF687, ZRANB1
